Organism: Homo sapiens
Source: Human Phenotype Ontology gene annotations

Genes with this phenotype in their diseases (7):
- CIITA (class II major histocompatibility complex transactivator): Immunodeficiency by defective expression of MHC class II (ORPHA:572, occasional)
- PGM3 (phosphoglucomutase 3): PGM3-CDG (ORPHA:443811, occasional)
- RASGRP1 (RAS guanyl releasing protein 1): immunodeficiency 64 (OMIM:618534, 1/1)
- RFX5 (regulatory factor X5): Immunodeficiency by defective expression of MHC class II (ORPHA:572, occasional)
- RFXANK (regulatory factor X associated ankyrin containing protein): Immunodeficiency by defective expression of MHC class II (ORPHA:572, occasional)
- RFXAP (regulatory factor X associated protein): Immunodeficiency by defective expression of MHC class II (ORPHA:572, occasional)
- WDR1 (WD repeat domain 1): periodic fever, immunodeficiency, and thrombocytopenia syndrome (OMIM:150550, 2/6)

Further genes annotated to more specific terms (24):
CTPS1, CD28, AP3B1, IL2RA, RAG1, WAS, MAN2B2, CTLA4, ITPR3, CASP8, ZAP70, IL2RB, DEF6, MAGT1, DMRT2, GATA2, RAG2, DCLRE1C, TNFRSF1B, CD40LG, RNU6ATAC, IKZF2, POMP, UNC119

Phenotype: Abnormal CD4:CD8 ratio
Any abnormality in the relative amount of CD4+ and CD8+ T lymphocytes.
Identifier: HP:0031394
Parent terms: is a Abnormal T cell subset number
Child terms with annotated genes: Increased CD4:CD8 ratio (10); Inverted CD4:CD8 ratio (15)
